Organism: Homo sapiens
Source: Enrichr library CellMarker Augmented 2021
Set type: marker genes of a cell type
Resource: http://biocc.hrbmu.edu.cn/CellMarker/

Genes (99):
ABL1, ADAMTS7, AGRN, ANKRD13B, AP3D1, ARFGAP1, ATAD3A, B4GALT2, B4GAT1, BOP1, CASKIN2, CBARP, CDH2, CDH24, CDK16, CHPF, CSNK1E, DAPK3, DBN1, DCTN1, DVL1, ERCC2, ERF, FAM171A2, FAM234A,
FASN, FGD1, FJX1, FKBP10, FSCN1, GALNT2, GANAB, GLIS2, GPC1, GPR176, GPS1, GPSM1, HYAL2, INTS1, KHSRP, KIF7, KLC2, LLGL1, LMNB2, LONP1, LRFN3, LRFN4, MBD3, MEGF8, MESD,
MEX3D, MLLT1, NACC1, NAT14, NCLN, NLGN2, NR2F6, NRSN2, NT5DC2, P3H3, P3H4, PCBP4, PLOD1, PLOD3, PLXNA1, POLRMT, PRKCSH, PSMD3, PTDSS2, PTMS, PTOV1, RAC3, RANGAP1, SCAF1, SCARF2,
SCRIB, SERPINH1, SGTA, SH3GL1, SIX5, SLC25A22, SLC33A2, SLC4A2, SOX12, STK25, SYDE1, THOP1, TMEM184B, TMEM201, TRIM28, TTYH3, TUBB3, USP5, VAT1, WIZ, ZC3H7B, ZDHHC8, ZNF205, ZNF512B

Gene set: Mesoderm cell:Undefined
